TRUB2
Homo sapiens, Harmonizome dataset Pathway Commons Protein-Protein Interactions

TruB pseudouridine (psi) synthase family member 2. Pseudouridine is an abundant component of rRNAs and tRNAs and is enzymatically generated by isomerization of uridine by pseudouridine synthase (Zucchini et al., 2003 [PubMed 12736709]).[supplied by OMIM, Mar 2008] (NCBI Entrez Gene Database, 26995)

Link: http://www.ncbi.nlm.nih.gov/gene/26995
Set type: interacting protein
Association: protein-protein associations from low-throughput or high-throughput protein-protein interaction data
Measurement: association by data aggregation

Genes (259):
MRPL46, MRPL9, MRPL54, HNRNPH2, HNRNPUL2, PMPCA, MRPS18B, IGF2BP2, SLC25A5, MRPL50, MRPL17, VDAC3, MTRES1, MRPL22, PUS1, GLDC, DDX21, ECI1, ATP5MG, TFB1M, MRPL16, DLD, MRPS14, MRPS23, MRPL18,
DNAJA3, NDUFS1, ECH1, LETM1, MRPS9, MRPL37, KARS1, ATP5F1B, TUFM, YARS2, HSD17B10, MRPS7, ERLIN2, HARS2, ACAD9, MRPL44, FBL, IGF2BP3, NDUFV1, ISCA1, MCU, MCAT, GADD45GIP1, MRPS31, MRPL28,
ONECUT1, HNRNPA0, MRPL14, SLC25A6, MRPS15, CHCHD1, MRPL15, MRPL4, GRPEL1, MRPS11, MMAB, RCC1L, COX4I1, MRRF, DDX5, TARS2, PRDX5, SLC25A12, ALDH18A1, UBC, HDHD5, HSPA9, ACOT9, MCCC2, GTPBP10,
COQ8A, RALY, YBX1, ATP5F1C, PHB1, MRPL51, NIPSNAP1, ATP5F1A, SLC25A11, DAP3, MRPL41, YBX3, HNRNPDL, TRA2B, MRPL55, UQCRFS1, MRPL12, SSB, METTL17, MRM3, NDUFS2, NDUFA9, NOP58, PRORP, DDX28,
AARS2, MTIF2, SLC25A10, MRPS30, UQCRC1, IMMT, FLAD1, NOP56, RRP12, MRPL40, MALSU1, ME2, ILF3, AGK, HNRNPR, NSUN4, MRPL19, MRPS10, YME1L1, HNRNPAB, MRPL49, MATR3, MRPL11, RPUSD4, RARS2,
MTPAP, ATAD3A, LARP7, TRMT10C, PRDX4, SLC25A1, MRPS24, MRPL1, MRPL39, MRPL43, MRPL27, MRPS27, LARP1, ABCB7, MOV10, PARS2, LRPPRC, PGAM5, MRPS21, MRPS22, OAT, HNF4A, HK1, SHMT2, ERAL1,
PCCB, CLPX, DHX30, MRPS18A, MRPS16, MRPL58, HADHA, IGF2BP1, SLC25A3, RPUSD3, FARS2, PTCD1, TMLHE, RBMX, ACADVL, POLRMT, ATP5PB, MRPS34, MMUT, DBT, AP2M1, AASS, POLDIP2, MRPL47, VARS2,
NOP2, FASTKD1, HSPA1B, MRPS5, SLC25A13, C1QBP, LIN28B, DKC1, SSBP1, POP1, STOML2, DHX9, AFG3L2, GLUD1, ZNF326, PNPT1, FAM120A, THNSL1, NDUFS3, OXA1L, SUPV3L1, TOP1, PUSL1, PTCD3, PMPCB,
MRPS6, MTG1, MRPL3, SLC25A18, FASTKD2, ATP5PD, ATAD3B, MRPL13, SYNCRIP, TFAM, TIMM21, PYCR2, RSL1D1, TWNK, PHB2, MRPS35, CPT2, PDK3, ALDH1L2, MRPL24, ALDH2, NDUFA13, HNRNPA1, AIFM1, SLC25A4,
MRPL2, NDUFS8, ZFR, NGRN, HNRNPF, MRPS17, MRPL20, NDUFAF3, HSPD1, ALDH1B1, SARS2, MRPL32, MRPL21, NOA1, GRSF1, TEFM, MRPS25, SUCLA2, ETFA, MRPL10, VDAC1, MRPS28, SLIRP, UQCRC2, MRM1,
SDHA, MRPS2, LONP1, NME4, SFXN1, MRPS26, RBFA, MRPL48, PABPC1
